DNA clamp loader activity
Sus scrofa, Gene Ontology annotations

Facilitating the opening of the ring structure of the PCNA complex, or any of the related sliding clamp complexes, and their closing around the DNA duplex, driven by ATP hydrolysis.

Identifier: GO:0003689
Synonyms: DNA clamp loading ATPase activity
Parent terms: is a ATP-dependent activity, acting on DNA
Aspect: molecular function
Evidence codes: IBA biological aspect of ancestor; IEA electronic annotation

Genes annotated directly (3):
- DSCC1 (DNA replication and sister chromatid cohesion 1): contributes to, IEA
- RAD17 (RAD17 checkpoint clamp loader component): enables, IEA
- RFC1 (replication factor C subunit 1): enables, IEA

Genes annotated directly: contributes to, IBA; IEA (4):
- CHTF18 (chromosome transmission fidelity factor 18)
- RFC2 (replication factor C subunit 2)
- RFC3 (replication factor C subunit 3)
- RFC4 (replication factor C subunit 4)
